Organism: Homo sapiens
Source: Rat Genome Database disease ontology annotations
Evidence codes: EXP inferred from experiment; IAGP association of genotype and phenotype; ISS sequence or structural similarity

Genes annotated directly (1):
- NHS (NHS actin remodeling regulator): EXP from CTD; IAGP from ClinVar; IAGP from OMIM; 11 more

Disease: Nance-Horan syndrome
A syndrome that has material basis in mutation in the NHS gene on chromosome Xp22 and is characterized by congenital cataract leading to profound vision loss, characteristic dysmorphic features and dental anomalies.
Identifier: DOID:0060599
Synonyms: cataract-dental syndrome; Mesiodens-Cataract syndrome; NHS; X-linked cataract, with Hutchinsonian teeth
Parent terms: is a X-linked dominant disease; is a syndrome; is a cataract; is a Tooth Abnormalities
